# Nsrp1

Organism: Mus musculus
Source: miEAA, miRTarBase mature

microRNAs (3):
mmu-miR-24-3p, mmu-miR-3106-5p, mmu-miR-546
